Organism: Homo sapiens
Source: miEAA, NPInter mature

microRNAs (102):
hsa-miR-106a-3p, hsa-miR-10a-3p, hsa-miR-1184, hsa-miR-1200, hsa-miR-124-3p, hsa-miR-1244, hsa-miR-1277-3p, hsa-miR-1291, hsa-miR-1302, hsa-miR-130a-3p, hsa-miR-130b-3p, hsa-miR-132-3p, hsa-miR-140-3p, hsa-miR-141-3p, hsa-miR-142-3p, hsa-miR-154-3p, hsa-miR-17-3p, hsa-miR-182-3p, hsa-miR-183-3p, hsa-miR-193a-3p, hsa-miR-193b-3p, hsa-miR-196a-3p, hsa-miR-196b-3p, hsa-miR-19a-3p, hsa-miR-19b-1-5p,
hsa-miR-200a-3p, hsa-miR-202-3p, hsa-miR-203a-3p, hsa-miR-204-5p, hsa-miR-211-5p, hsa-miR-2114-3p, hsa-miR-212-3p, hsa-miR-212-5p, hsa-miR-218-1-3p, hsa-miR-26b-3p, hsa-miR-27a-3p, hsa-miR-27b-3p, hsa-miR-29a-3p, hsa-miR-301a-3p, hsa-miR-301b-3p, hsa-miR-3065-3p, hsa-miR-3129-5p, hsa-miR-3163, hsa-miR-3168, hsa-miR-3173-3p, hsa-miR-3193, hsa-miR-32-3p, hsa-miR-328-3p, hsa-miR-376c-3p, hsa-miR-380-3p,
hsa-miR-382-3p, hsa-miR-4255, hsa-miR-4263, hsa-miR-4266, hsa-miR-4273, hsa-miR-4277, hsa-miR-4282, hsa-miR-4295, hsa-miR-4298, hsa-miR-4324, hsa-miR-4458, hsa-miR-449b-3p, hsa-miR-4500, hsa-miR-454-3p, hsa-miR-495-3p, hsa-miR-497-3p, hsa-miR-499a-3p, hsa-miR-518a-3p, hsa-miR-520d-3p, hsa-miR-524-3p, hsa-miR-527, hsa-miR-548a-5p, hsa-miR-548b-3p, hsa-miR-548c-3p, hsa-miR-548d-3p,
hsa-miR-548h-5p, hsa-miR-548i, hsa-miR-548j-5p, hsa-miR-548k, hsa-miR-548l, hsa-miR-548n, hsa-miR-548p, hsa-miR-548u, hsa-miR-548w, hsa-miR-559, hsa-miR-563, hsa-miR-570-3p, hsa-miR-576-3p, hsa-miR-577, hsa-miR-581, hsa-miR-599, hsa-miR-622, hsa-miR-625-3p, hsa-miR-643, hsa-miR-664a-3p, hsa-miR-7-1-3p, hsa-miR-7-2-3p, hsa-miR-875-3p, hsa-miR-885-3p, hsa-miR-891b,
hsa-miR-944, hsa-miR-98-5p

microRNA set: LGR4
